GO term: kinase binding
Species: Drosophila melanogaster
Database: Gene Ontology annotations
Description: Binding to a kinase, any enzyme that catalyzes the transfer of a phosphate group.
Identifier: GO:0019900
Parent terms: is a enzyme binding
Child terms with annotated genes: protein kinase binding (88); phosphatidylinositol 3-kinase catalytic subunit binding (2)
Aspect: molecular function
Evidence codes: IBA biological aspect of ancestor; IEA electronic annotation; IPI physical interaction

Genes annotated directly (20):
- Alms1a (Alstrom syndrome 1a): enables, IPI with SAK PMID:32965218
- arm (armadillo): enables, IPI with Hipk PMID:19088090
- CG10508 (uncharacterized protein): enables, IBA
- dlg1 (discs large 1): enables, IEA
- dock (dreadlocks): enables, IPI with Ack PMID:11773052; IPI with Ack PMID:23562806
- Dsor1 (Downstream of raf1): enables, IPI with Raf, ksr PMID:29433126
- ex (expanded): enables, IPI with Ack PMID:27462444
- futsch (futsch): enables, IPI with UniProtKB:Q5S007 PMID:21159966; IPI with Lrrk PMID:21159966
- gig (gigas): enables, IPI with mTor PMID:12172555
- kibra (kibra): enables, IBA
- ksr (kinase suppressor of ras): enables, IPI with Raf, Dsor1 PMID:29433126
- pan (pangolin): enables, IPI with Hipk PMID:19088090; IEA
- Parp16 (Poly(ADP-ribose) polymerase 16): enables, IBA
- Pi3K21B (Pi3K21B): enables, IPI with Pi3K92E PMID:9169420
- Raf (Raf oncogene): enables, IPI with ksr, Dsor1 PMID:29433126
- Rho1 (Rho1): enables, IPI with Rok PMID:11301004
- SH3PX1 (SH3 and PX domain containing 1): enables, IPI with Ack PMID:11773052
- Shrm (Shroom): enables, IPI with Rok PMID:20549743; IPI with Rok PMID:22493320
- Tsc1 (Tsc1): enables, IPI with mTor PMID:12172555
- yki (yorkie): enables, IPI with Ack PMID:27462444

Further genes annotated to more specific terms (87):
cos Nrx-1 Pka-R1 POSH syd Tehao Cdk5alpha Aplip1 Rab21 mats Crk PICK1 csw chico stumps ci Ptp61F Wdfy2 Cka Lnk RhoL Obsc l(2)gl Sin1 alc
Ccm3 Lk6 rg CG8441 Atg101 Rac2 MAPk-Ak2 CkIIalpha-i1 Egfrap Patj Mitofilin rl ball Msp300 spri Mob3 CG9044 Sbf Cdc42 RhoU spoon Mekk1 scrib Strip CG13398
Trap1 Cbl Slmap CG40191 cnk Rack1 hep lic Pka-R2 abs drl trbl Rac1 dome RhoBTB Mbs crb Cdc37 CycY Spred Mtl mask Atg8a bora Axn
smo Rap1 Mob2 Atg17 et S6kII ref(2)P Pp2C1 Tm1 tub Shc SNF4Agamma
